Organism: Danio rerio
Source: Gene Ontology annotations
Aspect: cellular component
Evidence codes: IBA biological aspect of ancestor

Genes annotated directly: is active in, IBA (7):
calb1 slc18a3b slc18a2 cplx1 scgn napbb slc18a3a

GO term: terminal bouton
Terminal inflated portion of the axon, containing the specialized apparatus necessary to release neurotransmitters. The axon terminus is considered to be the whole region of thickening and the terminal bouton is a specialized region of it.
Identifier: GO:0043195
Synonyms: bouton; presynaptic bouton; synaptic bouton; terminal button
Parent terms: is a presynapse; part of axon terminus
